# altered extracellular signal-regulated Raf/Mek/Erk signaling pathway

Organism: Homo sapiens
Source: Rat Genome Database Pathway Ontology annotations
Evidence codes: IMP mutant phenotype; TAS traceable author statement

A Raf/Mek/Erk signaling pathway that deviates from what its normal course should be. Aberrant Raf/Mek/Erk signaling has been implicated in many types of cancer.

Genes annotated directly (4):
- MAP2K1 (mitogen-activated protein kinase kinase 1): TAS PMID:20951313; TAS PMID:21277552
- KRAS (KRas proto-oncogene, GTPase): IMP PMID:18772397; TAS PMID:16112461; TAS PMID:19078924; 2 more
- RAF1 (Raf-1 proto-oncogene, serine/threonine kinase): TAS PMID:17126425
- BRAF (B-Raf proto-oncogene, serine/threonine kinase): IMP PMID:18098337; TAS PMID:17126425; TAS PMID:20951313; 1 more

Identifier: PW:0000602
Parent terms: is a the extracellular signal-regulated Raf/Mek/Erk signaling pathway; is a altered mitogen activated protein kinase pathway
